nodal signaling pathway
Mus musculus, Gene Ontology annotations

The series of molecular signals initiated by nodal protein binding to an activin receptor on the surface of a target cell, and ending with the regulation of a downstream cellular process, e.g. transcription.

Identifier: GO:0038092
Synonyms: nodal signaling; nodal signalling pathway
Parent terms: is a activin receptor signaling pathway
Aspect: biological process
Evidence codes: IBA biological aspect of ancestor; IEA electronic annotation; IGI genetic interaction; IMP mutant phenotype; ISO sequence orthology

Genes annotated directly (7):
- Cfc1 (cryptic, EGF-CFC family member 1): involved in, IMP PMID:12052855; IBA; IEA
- Cited2 (Cbp/p300-interacting transactivator, with Glu/Asp-rich carboxy-terminal domain, 2): involved in, IMP (part of determination of left/right asymmetry in lateral mesoderm; part of outflow tract morphogenesis; part of ventricular septum morphogenesis; part of spleen development; part of embryonic heart tube left/right pattern formation) PMID:15475956
- Cripto (cripto, EGF-CFC family member): involved in, IGI with Nodal PMID:11389842; IMP PMID:12052855; IBA; IEA
- Nodal (nodal growth differentiation factor): involved in, IMP PMID:12052855; IMP (part of determination of left/right asymmetry in lateral mesoderm) PMID:17507406; IBA; IEA; 1 more
- Tgif1 (TGFB-induced factor homeobox 1): acts upstream of or within, IGI with Tgif2 PMID:20040491 | involved in, IEA
- Tgif2 (TGFB-induced factor homeobox 2): acts upstream of or within, IGI with Tgif1 PMID:20040491 | involved in, IEA
- Zic2 (zinc finger protein of the cerebellum 2): acts upstream of or within, IMP (part of determination of left/right asymmetry in lateral mesoderm) PMID:24585447

Genes annotated directly: involved in, IEA; ISO (5):
- Acvr1b (activin A receptor, type 1B)
- Acvr1c (activin A receptor, type IC)
- Nog (noggin)
- Smad2 (SMAD family member 2)
- Smad3 (SMAD family member 3)
